# Sweat Gland Carcinoma

Organism: Homo sapiens
Source: Harmonizome dataset DisGeNET Gene-Disease Associations
Set type: disease
Association: gene-disease associations curated from genetic association studies
Measurement: genetic association by data aggregation from genome-wide association and other genetic association studies

Genes (7):
- CKAP4 (cytoskeleton associated protein 4)
- MYB (MYB proto-oncogene, transcription factor)
- PANX3 (pannexin 3)
- PDPN (podoplanin)
- RPE65 (retinoid isomerohydrolase RPE65)
- TP63 (tumor protein p63)
- UVRAG (UV radiation resistance associated)

Link: https://www.disgenet.org/browser/0/1/0/C1412016
